neurotransmitter uptake
Rattus norvegicus, Gene Ontology annotations

The directed movement of neurotransmitters into neurons or glial cells. This process leads to inactivation and recycling of neurotransmitters.

Identifier: GO:0001504
Synonyms: neurotransmitter import
Parent terms: is a neurotransmitter transport; is a import into cell
Child terms with annotated genes: histamine uptake (4); neurotransmitter reuptake (18)
Aspect: biological process
Evidence codes: IEA electronic annotation; ISO sequence orthology; TAS traceable author statement

Genes annotated directly (7):
- Atp1a2 (ATPase Na+/K+ transporting subunit alpha 2): acts upstream of or within, ISO | involved in, ISO
- Slc17a6 (solute carrier family 17 member 6): acts upstream of or within, ISO
- Slc17a7 (solute carrier family 17 member 7): acts upstream of or within, ISO
- Slc1a6 (solute carrier family 1 member 6): involved in, ISO
- Slc29a2 (solute carrier family 29 member 2): involved in, ISO
- Slc6a5 (solute carrier family 6 member 5): involved in, ISO
- Sv2b (synaptic vesicle glycoprotein 2b): involved in, TAS PMID:7681585

Genes annotated directly: involved in, IEA; ISO (7):
Slc1a7 Slc22a3 Slc29a1 Slc29a4 Slc6a11 Slc6a3 Slc6a9

Further genes annotated to more specific terms (14):
Slc22a2 Kcnj10 Slc6a4 Cln8 Slc22a1 Slc18a3 Slc18a2 Slc18b1 Park7 Prkn Slc1a2 Slc18a1 Slc6a1 Slc6a2
